Organism: Homo sapiens
Source: Harmonizome dataset DISEASES Text-mining Gene-Disease Association Evidence Scores
Set type: disease
Association: gene-disease associations from automated text-mining of biomedical literature
Measurement: association by text-mining

Genes (290):
CCK, REG3A, PLA2G1B, SPINK1, PRSS1, CELA1, CELA3B, CRP, MPO, PNLIP, IL6, TMPRSS15, SST, TNF, CTSB, CPB1, IL1B, CPA6, GCG, CCKAR, LPL, IL10, ICAM1, SOD2, ALB,
APOC2, KNG1, GPIHBP1, RPAP2, ELANE, TAC1, KLKB1, INS, LMF1, ASRGL1, SERPINA1, REG1A, TACR1, GOT2, GOT1, CLPS, VMP1, CAT, SELP, TLR4, ALPG, APOA5, ALPP, ALPL, PCLAF,
CXCL8, GPX5, GPX4, GPX1, F2RL1, CALCA, CCL2, CTRB2, CFTR, HMGB1, PLA2G2A, GATM, SERPINC1, ERP27, PTAFR, IL18, CASP3, RNASEH2A, DNTT, CTRC, ITGAM, C5AR1, CTRB1, PRSS3, GHRL,
PTH, BAX, PLA2G6, NUPR1, OCLN, GGT1, NFKBIA, GRP, EDNRA, CXCL2, JUN, MDH2, LEP, PPY, DPP4, MDH1, SELE, SAT1, AMY2A, F2, TREM1, GUSB, HMOX1, IL36B, STAT3,
NFKBIB, PLA2G10, CTH, CARD17P, CD4, TGFB1, SGSM3, CEL, ITGA2, ACP3, XDH, NOS2, MMP9, NACAD, ACE, PPARG, HSPD1, PTGS2, SERPINF2, MIF, HSPA4, FASLG, SLC22A20P, KLK1, VIP,
CTSS, STXBP3, SKAP2, RETN, PLG, F3, RIPK1, REG1B, IL1RN, TGM4, ITGB2, GAST, CELA3A, GAL, FN1, PAAF1, MAPK8, EDN1, ESAM, ING1, NDUFAB1, MYLK2, CPA1, LBP, DNAH8,
TJP1, MGARP, HCAR1, POMC, TF, SH3GL1, CPA2, SELL, PTPA, RPAIN, TTR, ATP4A, ATP12A, TACR2, MRPL13, TIGAR, AQP12A, PRKD1, SERPING1, XBP1, IRAK4, PAOX, PLA2G12B, SLC39A5, EGR1,
AHCYL2, RELA, IL1R1, ABCE1, GPBAR1, ADH4, TCHH, TRPV1, PYY, CPA5, B2M, PIAS1, IGF1, PARP1, RPS13, PDIA5, CCL13, KAT5, AQP1, MAP1LC3A, TRPA1, GP2, GLP1R, HSPA1A, HAND2,
FGL2, ABR, CCL3, LTF, CXCL1, GGT2P, LAMP2, PTF1A, CLDN7, ADCYAP1, RRBP1, FOS, RNASE2CP, MGLL, SMPD1, HMX1, STRBP, SOBP, SLC7A8, ANGPT2, BTG2, NPS, CAPN2, PATZ1, PTGIR,
MMD2, NCR3, JAK1, ATP2A1, HSPA5, IL15, KCNMA1, APEH, MLKL, TP53, ALDH2, AHCYL1, ATP5F1E, PPCS, HYOU1, FGF1, VCAM1, NASP, LMTK2, CCR1, IAPP, RBM8A, GHSR, LUM, A1BG,
RPS6KA2, CDC16, CD69, CCT2, NOS1, ERN1, CASP2, CD40LG, ADAMTS13, ADH1B, DOCK5, TP53INP1, ACE2, DOCK2, PTHLH, CLDN1, SNRPD2, SAA1, AMBP, NLRP3, HRAS, HEBP1, SLC38A5, TLR2, CNR1,
CDH3, GALR3, WAPL, NRAS, MAPK14, PARD3, BSG, NAMPT, HP, CPA3, PTK7, ARHGEF12, PRRX1, TRH, AGT

Set: acute pancreatitis
